Elevated expression in Smooth muscle cells (cell type (protein))
Homo sapiens, Human Protein Atlas

Genes (518):
- KCNMA1: (group enriched, 17041078.9 Intensity)
- LTAP1: (cell type enhanced, 1035547.4 Intensity)
- YAP1: (cell type enhanced, 20036193.0 Intensity)
- ACTN3: (group enriched, 1411265980.5 Intensity)
- MBNL1: (cell type enhanced, 3241408.7 Intensity)
- COL5A2: (cell type enriched, 15872605.1 Intensity)
- COL4A2: (cell type enriched, 1823112462.2 Intensity)
- GAS6: (cell type enhanced, 2051461.9 Intensity)
- CD151: (cell type enhanced, 5928267.8 Intensity)
- CRIP1: (cell type enriched, 11611551.3 Intensity)
- ARHGAP10: (cell type enhanced, 1757387.0 Intensity)
- PTGIS (prostaglandin I2 synthase): (cell type enriched, 204522439.0 Intensity)
- VAT1L: (group enriched, 9441860.8 Intensity)
- JAG1: (group enriched, 240916.3 Intensity)
- COMP: (cell type enriched, 82820219.7 Intensity)
- C1QTNF1: (cell type enriched, 290704.6 Intensity)
- GDF7: (cell type enriched, 27059.5 Intensity)
- FBLN1: (cell type enhanced, 133508613.2 Intensity)
- CAVIN1: (group enriched, 836475091.9 Intensity)
- RNF170: (cell type enhanced, 12234581.2 Intensity)
- CHPF: (cell type enhanced, 2314673.1 Intensity)
- SPON1: (cell type enhanced, 29038427.9 Intensity)
- CAV1: (group enriched, 136765582.6 Intensity)
- E2F2: (group enriched, 6395575.3 Intensity)
- SSPN: (group enriched, 5875976.3 Intensity)
- SPARC: (group enriched, 3009050.2 Intensity)
- FGF11: (group enriched, 24329.4 Intensity)
- MRGPRF: (group enriched, 539625.3 Intensity)
- FBN1: (cell type enhanced, 1129445922.8 Intensity)
- MIF4GD: (cell type enhanced, 4622565.3 Intensity)
- GPC4: (cell type enhanced, 2797548.6 Intensity)
- ITGA10: (cell type enriched, 410297.0 Intensity)
- PXDC1: (cell type enriched, 1539296.3 Intensity)
- LAMA5: (cell type enhanced, 868343996.3 Intensity)
- TIMP3: (cell type enriched, 83092509.5 Intensity)
- ITPR1: (cell type enhanced, 69992832.0 Intensity)
- PKD1: (cell type enriched, 176241.0 Intensity)
- TEP1 (telomerase associated protein 1): (cell type enhanced, 3379769.6 Intensity)
- NEMP1: (cell type enhanced, 1410421.6 Intensity)
- ENAH: (cell type enhanced, 11671151.0 Intensity)
- STK38L (serine/threonine kinase 38 like): (cell type enhanced, 45162546.1 Intensity)
- ACTN4: (group enriched, 5404047420.7 Intensity)
- NPNT: (group enriched, 47864248.5 Intensity)
- KCTD9: (cell type enhanced, 1158996.5 Intensity)
- SYNE1: (cell type enhanced, 134591705.1 Intensity)
- SYNPO2: (group enriched, 351140043.0 Intensity)
- GPR173: (group enriched, 558986.5 Intensity)
- TSPEAR (thrombospondin type laminin G domain and EAR repeats): (group enriched, 1134010.5 Intensity)
- COL11A1: (group enriched, 231458.6 Intensity)
- SMOC1: (group enriched, 1107726.0 Intensity)
- C1QTNF5 (C1q and TNF related 5): (cell type enhanced, 1961334.3 Intensity)
- SLC5A4 (solute carrier family 5 member 4): (cell type enriched, 1114959.6 Intensity)
- THBS3: (group enriched, 443828.8 Intensity)
- ARHGEF17: (cell type enhanced, 5169054.6 Intensity)
- LRRFIP2: (cell type enhanced, 11154527.5 Intensity)
- PCGF5: (cell type enhanced, 332000.5 Intensity)
- CTDP1: (cell type enhanced, 4263420.1 Intensity)
- CSRP2: (cell type enriched, 141643558.0 Intensity)
- MYH10: (cell type enriched, 11132704374.3 Intensity)
- CALHM5: (cell type enriched, 1084163.9 Intensity)
- THSD4: (cell type enhanced, 14480498.1 Intensity)
- FILIP1: (group enriched, 2261629.2 Intensity)
- CPXM2: (cell type enriched, 23915530.3 Intensity)
- TMEM43: (cell type enhanced, 264306122.3 Intensity)
- IRGC: (group enriched, 1815068.8 Intensity)
- HSPB1: (cell type enhanced, 4914763720.5 Intensity)
- SFRP1: (group enriched, 37652745.8 Intensity)
- KIF2B: (group enriched, 210590.3 Intensity)
- CNGA3: (cell type enriched, 40156.8 Intensity)
- FN1: (group enriched, 3186379893.3 Intensity)
- RASL12: (group enriched, 956677.5 Intensity)
- TRIP6: (cell type enhanced, 68395990.4 Intensity)
- HEPH: (cell type enriched, 307995.4 Intensity)
- MIA: (group enriched, 299179.6 Intensity)
- ISLR: (group enriched, 4202501.9 Intensity)
- ANTXR1: (cell type enriched, 5626638.5 Intensity)
- RILPL1: (cell type enhanced, 4542443.2 Intensity)
- GSN: (cell type enhanced, 1691322383.9 Intensity)
- MYH11: (cell type enriched, 14287683861.6 Intensity)
- COL1A2: (cell type enhanced, 5938375808.9 Intensity)
- LMNA: (cell type enhanced, 10459376626.9 Intensity)
- GDF11: (cell type enriched, 325405.3 Intensity)
- METRN: (group enriched, 738767.6 Intensity)
- NTN1: (group enriched, 453748.4 Intensity)
- LIMS2: (group enriched, 10122538.2 Intensity)
- METRNL: (cell type enriched, 7866502.2 Intensity)
- NFIA: (cell type enhanced, 3016382.0 Intensity)
- THBS2: (cell type enriched, 2980500.4 Intensity)
- NSD2: (cell type enriched, 6384166.4 Intensity)
- ADIRF: (group enriched, 47505597.5 Intensity)
- CFD: (group enriched, 34129253.9 Intensity)
- C9: (cell type enhanced, 168428142.1 Intensity)
- SERPINE1 (serpin family E member 1): (cell type enriched, 1425067.6 Intensity)
- MYH9: (cell type enhanced, 4717902556.8 Intensity)
- SCARF2: (group enriched, 827121.4 Intensity)
- SULF1: (cell type enriched, 25520252.6 Intensity)
- C1QTNF7: (cell type enriched, 863036.8 Intensity)
- DPT: (group enriched, 491091764.3 Intensity)
- TGM2: (cell type enhanced, 576347666.4 Intensity)
- PLXDC2: (cell type enhanced, 4589920.6 Intensity)
- WDR72 (WD repeat domain 72): (group enriched, 17414761.6 Intensity)
- GEM: (cell type enriched, 4516078.7 Intensity)
- VCAN: (cell type enriched, 1425268004.5 Intensity)
- ITGA1: (cell type enhanced, 95520010.4 Intensity)
- SORBS3: (group enriched, 158841449.9 Intensity)
- KRT13 (keratin 13): (group enriched, 12038475.5 Intensity)
- FIZ1 (FLT3 interacting zinc finger 1): (group enriched, 142758.3 Intensity)
- WNT2B: (cell type enriched, 37236.2 Intensity)
- CCN3: (cell type enriched, 4469309.6 Intensity)
- PHLDB1: (cell type enhanced, 33812057.3 Intensity)
- EMILIN1: (group enriched, 885231305.1 Intensity)
- ADARB1: (group enriched, 8311814.6 Intensity)
- PLIN1: (cell type enhanced, 6078765.4 Intensity)
- KANK2: (cell type enriched, 153114847.6 Intensity)
- PCOLCE2: (cell type enriched, 4456987.2 Intensity)
- C1QTNF8: (cell type enriched, 9607935.0 Intensity)
- ATXN2: (cell type enhanced, 8436708.7 Intensity)
- LTBP3: (group enriched, 83396.0 Intensity)
- COL14A1: (cell type enhanced, 1537267475.6 Intensity)
- COL1A1: (cell type enhanced, 5765977380.2 Intensity)
- ABI3BP: (cell type enriched, 29486375.9 Intensity)
- MXRA7: (cell type enhanced, 11398287.4 Intensity)
- FAM180A: (cell type enriched, 30816779.2 Intensity)
- EFEMP2: (cell type enriched, 58523071.3 Intensity)
- CCN2: (cell type enriched, 2034315.4 Intensity)
- NOTCH3: (cell type enhanced, 1795567.4 Intensity)
- USP26: (cell type enriched, 3104903.1 Intensity)
- HTRA1: (cell type enriched, 59472645.2 Intensity)
- FNDC1: (cell type enriched, 6187918.9 Intensity)
- MPRIP: (cell type enhanced, 41972610.9 Intensity)
- MAP1B: (group enriched, 329315875.5 Intensity)
- IGFBP7: (cell type enriched, 66991379.8 Intensity)
- SLC22A3: (cell type enhanced, 4179236.2 Intensity)
- FAM114A1: (cell type enhanced, 9463210.7 Intensity)
- ANKRD24: (cell type enhanced, 10809383.9 Intensity)
- LTBP1: (cell type enriched, 126427056.8 Intensity)
- FRZB: (cell type enriched, 50867972.5 Intensity)
- ANG: (group enriched, 13648080.2 Intensity)
- RBPMS: (cell type enhanced, 12529964.0 Intensity)
- PGM5: (cell type enriched, 850456674.5 Intensity)
- LGI2: (group enriched, 266525.6 Intensity)
- FAM184A: (cell type enhanced, 2349605.8 Intensity)
- SNTB2 (syntrophin beta 2): (cell type enhanced, 54772596.1 Intensity)
- COL4A1: (cell type enhanced, 353067607.3 Intensity)
- NAV1: (cell type enhanced, 4689484.7 Intensity)
- SPATA2L: (group enriched, 1815979.5 Intensity)
- EFHD1: (cell type enriched, 44423989.8 Intensity)
- APBB2 (amyloid beta precursor protein binding family B member 2): (group enriched, 2212187.3 Intensity)
- HDAC3: (cell type enhanced, 15834750.6 Intensity)
- SMOC2: (cell type enriched, 4476309.9 Intensity)
- KLHL26 (kelch like family member 26): (cell type enhanced, 2680810.9 Intensity)
- CCDC3: (cell type enriched, 330417.1 Intensity)
- ASB8: (cell type enhanced, 176960.0 Intensity)
- CNN1: (cell type enriched, 3893968352.4 Intensity)
- FRMPD1: (group enriched, 1479634.6 Intensity)
- NPAP1: (cell type enriched, 37029.6 Intensity)
- COL8A2: (cell type enriched, 89041962.1 Intensity)
- CARTPT: (cell type enhanced, 60897.5 Intensity)
- NFIB: (cell type enhanced, 10437777.3 Intensity)
- SESTD1: (group enriched, 3081243.4 Intensity)
- MCAM: (cell type enriched, 97704317.1 Intensity)
- DMD: (group enriched, 170753540.8 Intensity)
- TNS1: (cell type enriched, 978964110.1 Intensity)
- EMD: (cell type enhanced, 116037443.5 Intensity)
- PDGFD: (cell type enriched, 1140705.6 Intensity)
- PPP1R12B (protein phosphatase 1 regulatory subunit 12B): (group enriched, 127112436.6 Intensity)
- ACTG2: (cell type enriched, 11922736691.3 Intensity)
- PLBD1: (group enriched, 20925161.1 Intensity)
- NXPH3: (group enriched, 10504.8 Intensity)
- LHFPL2: (cell type enriched, 654970.8 Intensity)
- MFAP5: (group enriched, 8030327.1 Intensity)
- COL15A1: (group enriched, 83502460.0 Intensity)
- ADAMTSL1: (cell type enhanced, 2162773.9 Intensity)
- CYP4X1: (cell type enhanced, 11366551.1 Intensity)
- HTRA3: (cell type enriched, 410739.9 Intensity)
- MYOF: (cell type enhanced, 289638377.6 Intensity)
- INTS9: (cell type enhanced, 4847269.0 Intensity)
- COL21A1: (cell type enriched, 106050671.3 Intensity)
- ENTPD3: (group enriched, 4218504.1 Intensity)
- CRYAA (crystallin alpha A): (cell type enhanced, 38038915.1 Intensity)
- SCARA3: (group enriched, 92965.7 Intensity)
- RILPL2: (group enriched, 459359.9 Intensity)
- LTBP2: (cell type enriched, 243790629.0 Intensity)
- BAG3: (group enriched, 80442475.8 Intensity)
- SPECC1L: (cell type enhanced, 17996962.5 Intensity)
- PCSK5: (cell type enriched, 320355.9 Intensity)
- VTN (vitronectin): (cell type enhanced, 242092496.8 Intensity)
- CTHRC1: (cell type enriched, 5667967.8 Intensity)
- OMD: (cell type enriched, 8991773.2 Intensity)
- MMP28: (group enriched, 1957264.9 Intensity)
- DMPK: (group enriched, 1434242.1 Intensity)
- CNPY4: (cell type enhanced, 5245793.2 Intensity)
- TES: (cell type enhanced, 52430872.4 Intensity)
- APCS (amyloid P component, serum): (group enriched, 1143423227.3 Intensity)
- SPARCL1: (group enriched, 15359518.7 Intensity)
- FKBP10: (cell type enhanced, 5457410.0 Intensity)
- ACAN: (group enriched, 114373977.4 Intensity)
- MAP3K7CL: (cell type enriched, 1082687.6 Intensity)
- CDH13: (cell type enhanced, 350592619.8 Intensity)
- FILIP1L: (cell type enriched, 73110833.0 Intensity)
- PODN: (group enriched, 4368011.0 Intensity)
- SCUBE3: (cell type enriched, 1658370.5 Intensity)
- TNFSF13: (cell type enhanced, 11184561.0 Intensity)
- EPO: (cell type enriched, 229151.0 Intensity)
- MMP23B: (cell type enriched, 6925552.6 Intensity)
- LASP1: (cell type enhanced, 351242809.7 Intensity)
- SMAD2 (SMAD family member 2): (cell type enhanced, 3612405.0 Intensity)
- LOXL1: (cell type enriched, 55776221.7 Intensity)
- OGN (osteoglycin): (cell type enriched, 690177747.9 Intensity)
- UNCX: (cell type enhanced, 897445.1 Intensity)
- ANKHD1: (cell type enhanced, 1718034.8 Intensity)
- FBLN5: (cell type enriched, 1101045989.2 Intensity)
- LEFTY2: (cell type enriched, 66834194.6 Intensity)
- ZEB2: (group enriched, 819031.0 Intensity)
- ITGA7: (group enriched, 69288491.2 Intensity)
- LURAP1L: (group enriched, 21734.0 Intensity)
- DAPK3: (cell type enriched, 23111948.5 Intensity)
- FAM89B: (cell type enhanced, 164258.4 Intensity)
- IL17D: (cell type enriched, 4117787.9 Intensity)
- PUM2: (cell type enhanced, 4670169.9 Intensity)
- GJC1: (cell type enriched, 45693.2 Intensity)
- FOXC1: (group enriched, 1522513.8 Intensity)
- RAB34: (cell type enhanced, 5177866.6 Intensity)
- SELENOM: (cell type enhanced, 2255773.7 Intensity)
- PHAF1: (cell type enhanced, 3478676.1 Intensity)
- PARVA: (cell type enhanced, 260626866.8 Intensity)
- SERPINA4: (cell type enhanced, 69069104.6 Intensity)
- C2: (cell type enhanced, 12836234.4 Intensity)
- VCL: (cell type enriched, 3265612241.9 Intensity)
- LTBP4: (cell type enriched, 123248192.1 Intensity)
- ZYX (zyxin): (cell type enhanced, 221835141.7 Intensity)
- CAMK2G: (group enriched, 15233751.1 Intensity)
- C2orf42: (cell type enhanced, 548586.5 Intensity)
- HAPLN1: (cell type enriched, 344155512.2 Intensity)
- MFAP2 (microfibril associated protein 2): (group enriched, 678022.2 Intensity)
- PODNL1: (cell type enriched, 1570483.3 Intensity)
- SERPINA10: (cell type enhanced, 670681.5 Intensity)
- ATL3: (cell type enhanced, 100006338.1 Intensity)
- C17orf58: (cell type enriched, 2227087.3 Intensity)
- IL34: (cell type enriched, 559639.7 Intensity)
- S100A4 (S100 calcium binding protein A4): (cell type enriched, 244123756.1 Intensity)
- ACTBL2: (group enriched, 555551746.6 Intensity)
- HMCN1: (cell type enriched, 93354572.1 Intensity)
- TPM2: (group enriched, 2907933013.2 Intensity)
- ALDH1B1: (cell type enhanced, 160911799.0 Intensity)
- TANGO6: (cell type enriched, 1848397.4 Intensity)
- TLE3: (cell type enhanced, 2779546.2 Intensity)
- EXT1: (cell type enriched, 3246285.7 Intensity)
- MYO1D: (cell type enhanced, 295151682.8 Intensity)
- EXT2: (cell type enhanced, 3110280.5 Intensity)
- AFP: (group enriched, 651508.2 Intensity)
- SRPX2 (sushi repeat containing protein X-linked 2): (group enriched, 2079456.8 Intensity)
- TEAD3: (cell type enhanced, 464305.9 Intensity)
- AMBP: (cell type enhanced, 197262467.3 Intensity)
- CSPG4: (cell type enriched, 156171457.6 Intensity)
- GDF6: (cell type enriched, 164748.8 Intensity)
- CHST14: (cell type enhanced, 11859136.3 Intensity)
- ARHGEF10: (cell type enhanced, 905855.8 Intensity)
- NEXN (nexilin F-actin binding protein): (cell type enhanced, 188914088.5 Intensity)
- PDGFRB: (group enriched, 2713478.2 Intensity)
- SPECC1: (cell type enhanced, 3263652.9 Intensity)
- CTPS1: (cell type enhanced, 27103849.0 Intensity)
- SORBS1: (cell type enhanced, 561007217.7 Intensity)
- C12orf75: (cell type enriched, 354675.8 Intensity)
- FAM184B: (cell type enriched, 4174056.6 Intensity)
- DCHS1: (cell type enriched, 8959018.6 Intensity)
- PAWR: (cell type enriched, 18513620.2 Intensity)
- SNX18: (cell type enhanced, 97751684.8 Intensity)
- CIC: (cell type enhanced, 2182873.7 Intensity)
- PLEKHO1: (cell type enhanced, 2603876.6 Intensity)
- FLNA: (cell type enriched, 21382362758.0 Intensity)
- MGP: (cell type enriched, 48067685.6 Intensity)
- RSU1: (cell type enhanced, 93822900.2 Intensity)
- IGFBP6: (group enriched, 3112951.9 Intensity)
- RRAD (RRAD, Ras related glycolysis inhibitor and calcium channel regulator): (cell type enhanced, 9048903.0 Intensity)
- MYL9: (cell type enriched, 1274385383.0 Intensity)
- PLS3: (cell type enhanced, 267232084.7 Intensity)
- LRRC32: (group enriched, 383651.7 Intensity)
- TRAK2: (cell type enriched, 36725.3 Intensity)
- CCDC102A (coiled-coil domain containing 102A): (cell type enhanced, 2723935.8 Intensity)
- RARRES2: (cell type enhanced, 13689970.2 Intensity)
- PID1: (cell type enriched, 365886.3 Intensity)
- PPP1R12A (protein phosphatase 1 regulatory subunit 12A): (cell type enhanced, 69267203.5 Intensity)
- LFNG: (cell type enriched, 96950.6 Intensity)
- SF3B5: (cell type enhanced, 13269357.2 Intensity)
- SLMAP: (group enriched, 205174567.2 Intensity)
- CDC42EP5: (cell type enhanced, 190625.7 Intensity)
- ADIPOQ: (group enriched, 7803581.4 Intensity)
- MID1: (cell type enhanced, 8148393.4 Intensity)
- SELENOP: (cell type enhanced, 3464874.5 Intensity)
- RTL1: (cell type enhanced, 2916978.8 Intensity)
- RAB31: (group enriched, 3533066.1 Intensity)
- CA5B: (cell type enhanced, 3416429.0 Intensity)
- PRELP: (cell type enriched, 1140882042.4 Intensity)
- VEGFB: (group enriched, 173297.5 Intensity)
- CRP (C-reactive protein): (group enriched, 471362.1 Intensity)
- WDPCP: (cell type enhanced, 38876140.8 Intensity)
- MMP2: (cell type enhanced, 1554634.1 Intensity)
- RCN3: (group enriched, 19675968.2 Intensity)
- TRPS1: (group enriched, 20029.4 Intensity)
- PALLD: (cell type enriched, 517922909.4 Intensity)
- FSTL1: (group enriched, 2238184.2 Intensity)
- ITGB1: (cell type enhanced, 285209166.0 Intensity)
- GAL3ST4: (cell type enriched, 1181625.5 Intensity)
- MAP2K7: (cell type enhanced, 3937868.6 Intensity)
- GULP1: (group enriched, 3677558.5 Intensity)
- SYDE1: (cell type enhanced, 2786224.1 Intensity)
- KLHL42: (cell type enhanced, 5647479.6 Intensity)
- ANO1: (cell type enhanced, 8718885.2 Intensity)
- PDGFA: (cell type enriched, 492224.9 Intensity)
- SUSD5: (cell type enriched, 8002234.8 Intensity)
- REM1: (cell type enhanced, 220916.3 Intensity)
- MYL6: (cell type enriched, 1626645223.4 Intensity)
- CLSPN (claspin): (cell type enriched, 179612.1 Intensity)
- ITGA11: (cell type enriched, 16422760.0 Intensity)
- MFGE8: (cell type enriched, 396698441.6 Intensity)
- POSTN: (group enriched, 1020242602.8 Intensity)
- RASL11A: (group enriched, 77917.4 Intensity)
- FAM177A1: (cell type enhanced, 3520057.5 Intensity)
- CILP2: (group enriched, 24401708.9 Intensity)
- EFEMP1: (cell type enriched, 224773233.1 Intensity)
- CHST6: (cell type enriched, 950939.0 Intensity)
- C8A: (cell type enhanced, 12385882.6 Intensity)
- CCL16: (group enriched, 272437.1 Intensity)
- ELN: (cell type enriched, 825640495.6 Intensity)
- CACNA2D4: (cell type enhanced, 146196.1 Intensity)
- S100A6: (cell type enhanced, 128354916.2 Intensity)
- CLU: (cell type enhanced, 532583724.4 Intensity)
- ARHGEF25: (group enriched, 181840.9 Intensity)
- PDLIM4: (group enriched, 53325638.3 Intensity)
- TRIM5: (cell type enhanced, 943046.8 Intensity)
- IRAG1 (inositol 1,4,5-triphosphate receptor associated 1): (cell type enriched, 226813991.2 Intensity)
- HSPA6 (heat shock protein family A (Hsp70) member 6): (group enriched, 39090236.6 Intensity)
- KANK1: (group enriched, 8726064.0 Intensity)
- MASP2: (cell type enhanced, 1376342.8 Intensity)
- TUBA4B: (group enriched, 127959659.7 Intensity)
- CNTNAP5 (contactin associated protein family member 5): (cell type enriched, 12478846.9 Intensity)
- TGFB1I1: (cell type enriched, 209400942.8 Intensity)
- SORBS2: (group enriched, 460302213.6 Intensity)
- TTC28: (cell type enhanced, 3196410.9 Intensity)
- OFD1: (cell type enhanced, 13921124.4 Intensity)
- LMCD1: (group enriched, 376719253.7 Intensity)
- GXYLT2 (glucoside xylosyltransferase 2): (cell type enriched, 165981.8 Intensity)
- TGFB2: (group enriched, 152003.5 Intensity)
- AOC3: (cell type enriched, 1622472444.4 Intensity)
- CAVIN3: (cell type enriched, 262070991.6 Intensity)
- MAMDC2: (cell type enriched, 14579335.2 Intensity)
- FMOD: (cell type enriched, 258656585.7 Intensity)
- FMNL3: (cell type enhanced, 23708993.7 Intensity)
- RAI14: (cell type enhanced, 70251812.8 Intensity)
- MYO1C: (cell type enhanced, 420922412.0 Intensity)
- LRP2: (group enriched, 342501253.1 Intensity)
- ITGB5: (cell type enhanced, 20473223.3 Intensity)
- FYCO1 (FYVE and coiled-coil domain autophagy adaptor 1): (cell type enhanced, 71976537.3 Intensity)
- ZCCHC18: (cell type enriched, 1215850.5 Intensity)
- VIM: (cell type enhanced, 20625813918.3 Intensity)
- MSRB3: (cell type enhanced, 4684466.8 Intensity)
- NOD1: (cell type enhanced, 6122266.9 Intensity)
- TBC1D10C: (group enriched, 9471709.9 Intensity)
- CFAP47: (cell type enhanced, 2298675.1 Intensity)
- LMOD1: (cell type enriched, 209816156.0 Intensity)
- C1QA: (group enriched, 112301429.7 Intensity)
- C8B: (cell type enhanced, 29499854.2 Intensity)
- ENTR1: (cell type enhanced, 862602.5 Intensity)
- SYNC: (group enriched, 3478356.8 Intensity)
- ITGA8: (group enriched, 61701309.0 Intensity)
- BCAR1 (BCAR1 scaffold protein, Cas family member): (cell type enhanced, 6442072.2 Intensity)
- COLEC12: (cell type enhanced, 10642413.6 Intensity)
- JMY: (cell type enhanced, 653625.4 Intensity)
- PDGFC: (group enriched, 241771.0 Intensity)
- C10orf67: (cell type enriched, 8893730.0 Intensity)
- FBLN2: (cell type enhanced, 85057828.0 Intensity)
- TINAGL1: (cell type enhanced, 409931457.3 Intensity)
- RAB23 (RAB23, member RAS oncogene family): (cell type enhanced, 26832622.5 Intensity)
- TXNRD3: (cell type enriched, 5319646.7 Intensity)
- PCDH7: (group enriched, 5043984.1 Intensity)
- CPB2 (carboxypeptidase B2): (cell type enhanced, 7992119.2 Intensity)
- MICAL2: (cell type enriched, 25195533.8 Intensity)
- FBXO30: (cell type enhanced, 869453.8 Intensity)
- CDAN1 (codanin 1): (cell type enriched, 11832482.3 Intensity)
- DSTN: (cell type enhanced, 119528824.1 Intensity)
- NFIX: (cell type enhanced, 6451261.8 Intensity)
- SUN2: (cell type enhanced, 108626875.7 Intensity)
- ILK: (group enriched, 130572381.2 Intensity)
- TOX4: (group enriched, 1047845.3 Intensity)
- COL10A1: (cell type enriched, 6496692.0 Intensity)
- PRKG1: (cell type enriched, 79269281.3 Intensity)
- SSH1: (cell type enhanced, 2812881.7 Intensity)
- JARID2: (cell type enriched, 257830.3 Intensity)
- CAV2: (group enriched, 7556640.5 Intensity)
- HYCC1: (group enriched, 2735448.9 Intensity)
- DAP: (cell type enhanced, 3704032.7 Intensity)
- SH3D19: (cell type enhanced, 1870480.4 Intensity)
- TNFSF12: (cell type enriched, 64433.8 Intensity)
- SGCE: (cell type enriched, 13646183.0 Intensity)
- PDE5A: (cell type enhanced, 8899168.3 Intensity)
- ZBTB47: (group enriched, 415504.4 Intensity)
- AFAP1: (cell type enhanced, 27938455.6 Intensity)
- SNED1: (cell type enriched, 4749521.2 Intensity)
- SVIL: (cell type enhanced, 240083822.0 Intensity)
- SMTN: (group enriched, 221917182.6 Intensity)
- KIF18A: (group enriched, 119362.3 Intensity)
- SERPINF1 (serpin family F member 1): (cell type enhanced, 215516546.5 Intensity)
- OAF: (group enriched, 546728.2 Intensity)
- HSPB8: (group enriched, 22488799.0 Intensity)
- CCDC154: (cell type enriched, 816087.7 Intensity)
- COL8A1: (cell type enriched, 236458858.7 Intensity)
- GDF10: (group enriched, 294687.2 Intensity)
- MEGF6: (cell type enriched, 12586361.3 Intensity)
- BAG2: (cell type enhanced, 29066274.4 Intensity)
- IQSEC1: (group enriched, 8329086.6 Intensity)
- MMRN2: (group enriched, 14104475.5 Intensity)
- C1QC: (cell type enriched, 180939144.3 Intensity)
- FBLN7: (cell type enriched, 2257162.7 Intensity)
- CLEC3B: (cell type enhanced, 57732250.5 Intensity)
- SEMA3B: (group enriched, 521408.3 Intensity)
- LRRC17: (cell type enhanced, 5625253.0 Intensity)
- F11: (cell type enhanced, 4508109.3 Intensity)
- NGF: (cell type enriched, 1516599.7 Intensity)
- ARMCX2: (cell type enhanced, 5074831.0 Intensity)
- BTC (betacellulin): (cell type enriched, 102549.7 Intensity)
- TLN1: (cell type enhanced, 2110358825.3 Intensity)
- LECT2: (group enriched, 2311006.8 Intensity)
- LPP: (cell type enriched, 484108342.5 Intensity)
- RASSF3: (cell type enhanced, 170884.7 Intensity)
- PLA2G2A (phospholipase A2 group IIA): (cell type enriched, 15149066.9 Intensity)
- CSRP1: (cell type enriched, 718448263.5 Intensity)
- KIT: (group enriched, 19739938.0 Intensity)
- CACNA2D1: (group enriched, 61745893.0 Intensity)
- KIF13A: (cell type enhanced, 1013097.5 Intensity)
- DPYSL3: (cell type enhanced, 261141150.0 Intensity)
- LAMC1: (cell type enhanced, 584599170.6 Intensity)
- BGN: (cell type enriched, 1074349740.1 Intensity)
- BCAP29: (cell type enhanced, 14602033.8 Intensity)
- SNX25: (cell type enhanced, 1131551.4 Intensity)
- COL18A1: (cell type enhanced, 1085207824.3 Intensity)
- ADGRE5: (group enriched, 6481518.9 Intensity)
- SGCD: (group enriched, 26637962.2 Intensity)
- UGCG: (cell type enhanced, 1205360.8 Intensity)
- LRRC10B: (cell type enriched, 135732.4 Intensity)
- LBP: (cell type enhanced, 19204143.2 Intensity)
- LUM: (cell type enhanced, 402386031.8 Intensity)
- PPP1R14A: (cell type enhanced, 11657966.9 Intensity)
- SRPX: (cell type enriched, 42286727.8 Intensity)
- ST6GAL2: (cell type enriched, 1131024.4 Intensity)
- CCDC175: (cell type enriched, 82891.4 Intensity)
- CNN3: (cell type enriched, 239951600.6 Intensity)
- PKD2: (cell type enhanced, 43829101.2 Intensity)
- ADAMTSL3: (cell type enriched, 304037.3 Intensity)
- PTMS (parathymosin): (group enriched, 3912767.3 Intensity)
- LGALS3BP: (group enriched, 186652951.9 Intensity)
- FBLIM1: (cell type enriched, 282535211.8 Intensity)
- CSAD: (cell type enhanced, 826454.9 Intensity)
- PRUNE2: (cell type enhanced, 24428124.0 Intensity)
- P3H4: (cell type enhanced, 1320550.0 Intensity)
- CCDC80: (cell type enriched, 2256429.3 Intensity)
- C8G: (cell type enhanced, 12480429.0 Intensity)
- COL3A1: (cell type enhanced, 1598759379.6 Intensity)
- HAPLN3: (group enriched, 2597904.4 Intensity)
- MYLK: (cell type enriched, 625675974.3 Intensity)
- CEP104 (centrosomal protein 104): (group enriched, 39048.3 Intensity)
- COL16A1: (group enriched, 32323519.6 Intensity)
- COL12A1: (cell type enhanced, 261992196.7 Intensity)
- SOCS6: (cell type enriched, 154892.4 Intensity)
- LEMD2: (cell type enhanced, 47197944.4 Intensity)
- GASK1B: (cell type enriched, 3472139.7 Intensity)
- TPM4: (cell type enhanced, 588775945.7 Intensity)
- FBN2: (cell type enriched, 192028.2 Intensity)
- LAMB2: (cell type enhanced, 1135178200.4 Intensity)
- ARHGAP6: (group enriched, 4020864.7 Intensity)
- DACT3 (dishevelled binding antagonist of beta catenin 3): (cell type enriched, 8653490.6 Intensity)
- COL5A1: (cell type enriched, 36006642.1 Intensity)
- MICALL2 (MICAL like 2): (cell type enhanced, 6833400.4 Intensity)
- TIMP1: (cell type enhanced, 889358.4 Intensity)
- FGL2: (cell type enhanced, 7229456.6 Intensity)
- FBXL22: (cell type enriched, 660645.4 Intensity)
- LGI4: (cell type enhanced, 5208482.9 Intensity)
- CYTL1: (cell type enriched, 690626.2 Intensity)
- PRR14: (cell type enhanced, 1398372.8 Intensity)
- NIBAN1: (cell type enhanced, 126446632.0 Intensity)
- FERMT2: (cell type enhanced, 209687601.9 Intensity)
- PLCD3: (cell type enhanced, 5709346.8 Intensity)
- RRAS: (cell type enhanced, 145021469.3 Intensity)
- PDZRN3: (group enriched, 4260443.4 Intensity)
- HSPG2: (cell type enriched, 8038094621.3 Intensity)
- SOD3: (cell type enriched, 150757294.6 Intensity)
- TAGLN2: (cell type enriched, 2218593847.9 Intensity)
- SSC5D: (cell type enriched, 3796352.7 Intensity)
- EHD2: (group enriched, 490963849.0 Intensity)
- PDLIM7: (cell type enriched, 1044328835.5 Intensity)
- CXCL12: (cell type enriched, 15919354.9 Intensity)
- CD55 (CD55 molecule (Cromer blood group)): (cell type enhanced, 3486852.3 Intensity)
- AEBP1: (cell type enriched, 365621804.2 Intensity)
- CTSF (cathepsin F): (cell type enriched, 33912075.2 Intensity)
- CRIP2: (cell type enhanced, 207217088.7 Intensity)
- TGFBI: (cell type enhanced, 269890246.2 Intensity)
- LDHAL6B: (cell type enhanced, 8512595.0 Intensity)
- KREMEN2: (cell type enriched, 13329469.1 Intensity)
- SAMD7: (cell type enriched, 391995.4 Intensity)
- HPSE2: (cell type enriched, 265437.5 Intensity)
- LRP1: (cell type enhanced, 147574232.4 Intensity)
- MFAP4: (cell type enriched, 588592423.5 Intensity)
- PCOLCE: (cell type enriched, 29139245.4 Intensity)
- CNN2: (cell type enhanced, 13284910.4 Intensity)
- TAGLN: (cell type enriched, 6669160282.3 Intensity)
- FGF7: (cell type enriched, 93018.4 Intensity)
- HGF: (cell type enriched, 15307.0 Intensity)
- MYO18B: (group enriched, 3838693.1 Intensity)
- ERC2: (group enriched, 13277033.9 Intensity)
- ZNF843: (cell type enhanced, 1108986.0 Intensity)
- KALRN: (cell type enhanced, 8923991.1 Intensity)
- ATP8B2 (ATPase phospholipid transporting 8B2): (group enriched, 44084.2 Intensity)
- PRSS35 (serine protease 35): (cell type enriched, 669676.4 Intensity)
- CALD1: (cell type enriched, 1857316282.3 Intensity)
- PAN2: (cell type enriched, 4950862.1 Intensity)
- C1orf198: (cell type enriched, 34353793.3 Intensity)
- ZW10: (cell type enhanced, 23507491.0 Intensity)
- ITLN1: (group enriched, 5104332.5 Intensity)
